Organism: Saccharomyces cerevisiae
Source: YeastEnrichr library PPI Hubs BioGRID 2018
Set type: interaction partners of the named gene

Genes (57):
RPO21, PIL1, PRI1, RPB4, RTT106, VAM6, PUF4, HRP1, RPB7, RPB3, SMY2, HEK2, EGD2, CSI1, DEF1, CAF40, CDC39, MOT2, KOG1, CDC36, NOT5, TCP1, RIM1, CAF130, CRM1,
NAB2, MCM16, BTT1, HSE1, POL1, DBF2, PUF3, CCR4, DCP1, WHI3, SSB2, UBP3, HMT1, MOB1, CTT1, DHH1, NOT3, EGD1, YAK1, MPT5, PAB1, POP1, DST1, POL30, NST1,
KIN2, VMA1, POL12, PRI2, SSN2, PHO92, PUF2

Gene set: POP2
